Factor: ETS2 (ETS proto-oncogene 2, transcription factor) (part 1 of 2)
Species: Homo sapiens
Database: GTRD 20.06
Method: at least one ChIP-seq meta-cluster of the factor in the promoter, -1000 to +100 bp from the transcription start site

Bound genes (4143):
A2M-AS1, AAAS, AAK1, AAMP, AASDH, ABAT, ABCA11P, ABCA7, ABCA8, ABCB6, ABCB8, ABCC5, ABCF2, ABHD17B, ABHD2, ABHD5, ABI2, ABITRAM, ABRAXAS1, ABTB2, AC002310.2, AC002310.4, AC004771.4, AC005342.1, AC005523.1,
AC005759.1, AC005779.2, AC005786.2, AC006157.1, AC006238.1, AC006449.2, AC006511.4, AC007881.3, AC008443.3, AC008686.1, AC008897.2, AC009133.4, AC009309.1, AC009961.1, AC010198.1, AC010271.2, AC010319.3, AC010654.1, AC010913.1, AC010997.3, AC010997.5, AC011445.2, AC011498.1, AC012313.7, AC013394.1,
AC013565.3, AC015795.1, AC015813.4, AC016027.1, AC016738.1, AC017100.1, AC019257.2, AC020765.2, AC020910.5, AC020922.4, AC022098.4, AC022154.1, AC022364.1, AC023509.3, AC024575.1, AC026458.2, AC034102.3, AC048341.2, AC067930.1, AC068025.1, AC068473.5, AC069185.1, AC073964.1, AC074032.1, AC074050.2,
AC079313.2, AC079447.1, AC080013.5, AC087388.1, AC087752.3, AC090679.2, AC090844.2, AC091271.1, AC092720.1, AC092944.1, AC093503.1, AC093512.1, AC096649.1, AC097724.1, AC100778.2, AC100778.3, AC102953.2, AC103724.3, AC110769.2, AC112907.1, AC114488.3, AC116351.2, AC117386.2, AC120498.9, AC125494.1,
AC127002.2, AC132872.1, AC133552.5, AC134772.1, AC135048.3, AC135050.5, AC135178.4, AC137590.2, AC145124.1, AC145285.3, AC245014.1, AC245014.3, ACAD8, ACADM, ACAP2, ACAT2, ACBD7, ACCS, ACD, ACIN1, ACKR2, ACO2, ACOT7, ACOT8, ACOX1,
ACSF2, ACSF3, ACSL3, ACTG1, ACTL6A, ACTN1, ACTN1-DT, ACTN3, ACTR1B, ACTR3, ACVR2B, AD000671.3, ADAM10, ADAM15, ADAM22, ADAM29, ADAM9, ADAMTS19, ADAT3, ADCK2, ADCYAP1R1, ADD1, ADGRF3, ADGRF5P1, ADGRL1,
ADGRL1-AS1, ADGRV1, ADI1, ADM, ADNP2, ADPRM, ADRM1, AF129075.2, AF129408.1, AFDN, AFG2A, AFG3L1P, AFG3L2, AGAP3, AGBL5, AGBL5-AS1, AGFG1, AGPAT1, AGPAT5, AGRN, AHCYL1, AHCYL2, AHI1, AHI1-DT, AHSA1,
AIMP2, AIRIM, AK2, AKAP1, AKAP10, AKAP19, AKAP8, AKAP8L, AKIRIN2, AKR1B1, AKR1D1, AKT1S1, AKT2, AKTIP, AL008635.1, AL020996.1, AL021878.2, AL031848.2, AL049780.2, AL080276.2, AL109811.4, AL121944.1, AL135905.1, AL136301.1, AL137802.2,
AL138762.1, AL138966.2, AL139288.1, AL158151.3, AL158152.2, AL158834.2, AL160313.1, AL161756.1, AL162231.2, AL353708.1, AL353708.3, AL354892.1, AL355001.2, AL356488.2, AL357314.1, AL358472.4, AL359711.2, AL360012.1, AL513320.1, AL589843.1, AL627171.1, AL663074.1, AL691403.2, AL691432.2, ALAD,
ALDH3B1, ALDOA, ALG11, ALG1L10P, ALG5, ALKBH5, ALKBH6, ALKBH7, AMD1, AMDHD1, AMER1, AMER3, AMOT, AMOTL1, ANAPC13, ANAPC15, ANAPC2, ANAPC5, ANGEL2, ANK2, ANKHD1, ANKHD1-DT, ANKHD1-EIF4EBP3, ANKMY2, ANKRD11,
ANKRD12, ANKRD13A, ANKRD16, ANKRD23, ANKRD24, ANKRD28, ANKRD36, ANKRD37, ANKRD39, ANKRD52, ANKRD54, ANKS3, ANO10, ANO7, ANP32A, ANP32E, ANTKMT, ANTXR1, ANXA4, AP001062.2, AP001160.2, AP001160.3, AP001437.1, AP002807.1, AP006621.1,
AP1G1, AP1M1, AP2A1, AP2M1, AP3D1, AP3M2, AP3S1, AP4M1, AP5M1, AP5S1, APBB1, APBB2, APEX1, APH1B, APLF, APLP2, APOBEC3C, APOBEC3D, APOLD1, APPL1, APPL2, APTR, ARAF, AREL1, ARF4,
ARHGAP1, ARHGAP11B-DT, ARHGAP19, ARHGAP19-SLIT1, ARHGAP33, ARHGAP5, ARHGDIA, ARHGEF1, ARHGEF10, ARHGEF11, ARHGEF17, ARHGEF18, ARHGEF2, ARHGEF7, ARHGEF9, ARID1A, ARID4A, ARID4B, ARID5A, ARK2C, ARL15, ARL16, ARL17A, ARL17B, ARL3,
ARL6IP6, ARMC1, ARMC6, ARMC8, ARMH1, ARMH4, ARPC3, ARPC5L, ARRB2, ARRDC3, ARRDC4, ARSK, ARVCF, ASAP3, ASB8, ASCC3, ASF1B, ASH1L, ASL, ASPSCR1, ASXL1, ATAD2, ATAD3A, ATF2, ATF5,
ATF7, ATF7-NPFF, ATF7IP2, ATG101, ATG12, ATG16L2, ATG2A, ATG4B, ATG4C, ATOSB, ATOX1, ATP11A, ATP11C, ATP1B3, ATP2A2, ATP2B1, ATP4A, ATP5F1A, ATP5F1B, ATP5F1D, ATP5F1E, ATP5MC1, ATP5MC2, ATP5ME, ATP5MK,
ATP5PD, ATP6AP2, ATP6V1F, ATP7B, ATP8A1, ATP8B2, ATP8B3, ATP9B, ATPAF2, ATRAID, ATXN2L, ATXN3, ATXN7L2, ATXN7L3, AUP1, AURKAIP1, AXIN2, B3GALNT2, B3GALT6, B4GALNT4, B4GALT1-AS1, B4GALT5, B4GALT6, BACC1, BAD,
BAG1, BAG4, BAHD1, BAIAP2, BAIAP2-DT, BAIAP3, BANF1, BANP, BARD1, BASP1-AS1, BAZ1B, BAZ2A, BBC3, BBS12, BBS9, BBX, BCAS3, BCKDHA, BCKDHB, BCL2L1, BCL3, BEND4, BEND5, BICRA, BICRA-AS2,
BICRAL, BIVM, BLOC1S3, BLZF1, BMAL1, BMF, BMI1, BMP2K, BMP2K-DT, BMS1P4, BMS1P4-AGAP5, BNIP1, BNIP3L, BOLA1, BORA, BORCS5, BORCS8, BPGM, BPTF, BRCC3, BRD10, BRD3, BRD8, BRD9, BRF2,
BRI3, BRIP1, BRMS1L, BRPF3, BRWD1, BSCL2, BSN, BTBD2, BTG2-DT, BTNL12P, BTRC, BUB3, BUD13, BUD13-DT, BUD31, BX284668.6, BYSL, BZW1, BZW2, C10orf143, C10orf67, C11orf58, C11orf68, C11orf98, C12orf57,
C12orf60, C14orf119, C14orf93, C16orf86, C16orf95, C16orf95-DT, C18orf32, C19orf44, C19orf53, C19orf81, C1orf159, C1orf167, C1orf21, C1orf21-DT, C1QBP, C1QL1, C1RL, C21orf58, C21orf91, C2CD2, C2CD3, C2orf15, C2orf68, C2orf69, C2orf92,
C4orf46, C5orf22, C6orf136, C6orf47, C6orf52, C6orf62, C7orf57, C8orf44, C8orf76, C8orf82, C9orf78, C9orf85, CA11, CAAP1, CACFD1, CACNA1D, CACTIN, CADM1, CALCOCO1, CALM2, CALM3, CALR, CALR3, CAMK1D, CAMKK2,
CAMKMT, CAMTA1, CAND1, CAP2, CAPN1, CAPN1-AS1, CAPN15, CAPNS1, CAPRIN2, CARM1, CARS1, CASP8AP2, CASP9, CAT, CBLB, CBX2, CBX5, CBX6, CC2D1B, CCAR2, CCDC102B, CCDC106, CCDC12, CCDC124, CCDC126,
CCDC127, CCDC13, CCDC146, CCDC148, CCDC15, CCDC159, CCDC163, CCDC169, CCDC169-SOHLH2, CCDC174, CCDC18, CCDC191, CCDC38, CCDC51, CCDC61, CCDC62, CCDC77, CCDC85C, CCDC86, CCDC88A, CCDC9, CCDC90B, CCDC91, CCDC92, CCHCR1,
CCM2, CCM2L, CCN1, CCNB1, CCNB2, CCND3, CCNF, CCNG2, CCNI, CCNK, CCNL2, CCNP, CCNT1, CCNT2, CCNY, CCSAP, CCT2, CCT3, CCT6P1, CCT7, CD164, CD24, CD2BP2, CD37, CD40,
CD63, CD63-AS1, CD68, CD74, CD9, CDADC1, CDC123, CDC25A, CDC26, CDC37, CDC40, CDC42BPA, CDC42BPG, CDC42SE1, CDC45, CDC50A, CDC6, CDC7, CDCA3, CDCA7, CDH23, CDIPT, CDIPTOSP, CDK10, CDK11A,
CDK19, CDK2AP2, CDK4, CDK5, CDK5RAP2, CDK5RAP3, CDK8, CDK9, CDKL2, CDKN1C, CDKN2D, CDKN3, CDON, CDR2, CDR2-DT, CEBPA, CELF5, CELF6, CELSR3, CENPA, CENPBD1P, CENPE, CENPF, CENPL, CENPQ,
CENPT, CENPX, CEP128, CEP131, CEP152, CEP164, CEP170, CEP192, CEP290, CEP57L1, CEP63, CEP70, CEP85L, CEP89, CEP95, CEPT1, CERS5, CERS6, CERT1, CETN3, CETN3-AS1, CFAP119, CFAP20, CFAP410, CFAP418,
CFAP43, CFAP68, CFAP91, CGGBP1, CGRRF1, CHAC1, CHAF1A, CHCHD3, CHCHD5, CHCHD6, CHCHD7, CHCT1, CHD1, CHD1L, CHD2, CHD4, CHD6, CHD8, CHEK1, CHLSN, CHMP1A, CHMP3, CHMP4B, CHMP5, CHPF,
CHRNB4, CHROMR, CIAO1, CIART, CIC, CIPC, CIRBP, CISD1, CISD3, CIT, CIZ1, CKAP2, CKAP2-DT, CKAP2L, CKAP4, CKAP5, CKB, CKMT2, CKS1B, CLASP1, CLASRP, CLCN3, CLDN4, CLDN6, CLDND1,
CLIC1, CLK2, CLN6, CLN8, CLNS1A, CLP1, CLPB, CLPP, CLTC, CLTCL1, CLUHP3, CMTM3, CNBP, CNDP2, CNEP1R1, CNNM2, CNOT1, CNOT10, CNOT3, CNOT4, CNOT6L, CNOT8, CNOT9, CNPPD1, CNPY2,
CNPY3, CNPY4, COA4, COA7, COG2, COG8, COIL, COL6A1, COMMD6, COMMD8, COPS3, COPS4, COPS7A, COPS7B, COQ10B, COQ5, COQ6, COQ7, COQ7-DT, COQ8A, COQ8B, COTL1, COX11, COX14, COX4I1,
COX5A, COX7C, COX8A, CPEB4, CPNE7, CPNE8, CPQ, CRABP2, CREB3L2, CREB3L4, CREBL2, CREBRF, CRELD1, CRELD2, CROCC, CROCCP2, CROT, CRTC2, CRY1, CRY2, CRYBG2, CRYZL1, CS, CSAD, CSE1L-DT,
CSKMT, CSNK1G1, CSNK2A1, CSRNP2, CST3, CSTF2T, CT62, CT66, CTBP1, CTBP1-DT, CTDP1, CTDP1-DT, CTDSP2, CTDSPL, CTIF, CTNNAL1, CTNNB1, CTNNBL1, CTPS1, CTR9, CTSW, CTTNBP2NL, CTU1, CUEDC1, CUL2,
CUL4A, CUTA, CWC22, CWC25, CXXC1, CYB561D1, CYB5D1, CYB5R5, CYCS, CYGB, CYLD, CYP1A1, CYP26B1, CYP2R1, CYP51A1, CYP51A1-AS1, CYTH1, CYTH2, CYYR1, DALRD3, DAOA, DAP, DAP3, DAPK3, DARS2,
DAZAP2, DBNDD1, DBP, DBT, DCAF10, DCAF11, DCAF12, DCAF15, DCAF4, DCAF5, DCAF6, DCAF7, DCAKD, DCP1B, DCPH1, DCTN1, DCTN4, DCUN1D4, DDA1, DDAH2, DDIT3, DDOST, DDX10, DDX11, DDX11-AS1,
DDX23, DDX25, DDX41, DDX43, DDX5, DDX50, DDX59, DEDD2, DENND10, DENND3, DENND4C, DERL2, DERL3, DESI2, DFFA, DGAT2, DGAT2-DT, DGCR8, DGKA, DGUOK, DHCR24, DHX33, DHX34, DHX38, DHX57,
DHX8, DIABLO, DIAPH3, DICER1, DICER1-AS1, DIPK2A, DIS3L2, DIXDC1, DKK3, DLG1, DLG4, DLGAP3, DLGAP5, DMAC2, DMRT2, DMTF1, DMTF1-AS1, DMWD, DNAAF1, DNAAF10, DNAAF3, DNAAF8, DNAH6, DNAH9, DNAI3,
DNAJA2, DNAJA2-DT, DNAJB11, DNAJB12, DNAJB14, DNAJB2, DNAJC10, DNAJC11, DNAJC13, DNAJC14, DNAJC16, DNAJC18, DNAJC25, DNAJC25-GNG10, DNAJC28, DNAJC9, DNAJC9-AS1, DNAL4, DNER, DNM2, DNMT1, DNMT3A, DNMT3B, DOC2A, DOHH,
DOK1, DOLPP1, DORIP1, DOT1L, DPCD, DPF1, DPH2, DPP3, DPP8, DPP9, DPY19L4, DR1, DRAM2, DRAP1, DRC10, DRC12, DRC3, DRC4, DRC9, DROSHA, DSE, DSEL-AS1, DSTYK, DTD2, DTNB,
DTYMK, DUS3L, DUSP10, DUSP14, DUSP23, DUSP5, DVL2, DXO, DYNC1I2, DYNC2I2, DYNLL1, DYNLL2, DYNLL2-DT, DYNLRB1, DYNLT2B, DYRK1A, DYRK1B, E2F2, E4F1, EARS2, EBAG9, ECE1, ECI1, EDEM3, EDF1,
EED, EEF1A1, EEF1D, EEF1E1, EEF2, EEF2KMT, EEFSEC, EFCAB11, EFCAB14, EFCAB6, EFCAB6-DT, EFCAB7, EFNA1, EFNB2, EGLN2, EGR1, EHBP1, EHMT1, EIF1AD, EIF1AY, EIF2AK1, EIF2AK3, EIF2AK3-DT, EIF2B1, EIF2B2,
EIF2B4, EIF2S3, EIF3D, EIF3F, EIF3J, EIF3J-DT, EIF3M, EIF4A1, EIF4A2, EIF4E, EIF4G3, EIF5, ELAC2, ELAVL1, ELAVL2, ELF2, ELK1, ELK3, ELOA, ELOA-AS1, ELOC, ELP1, ELP2, ELP3, ELP4,
ELP6, EMC1, EMC8, EMC9, EMD, EML2, EML6, EMSY, EMSY-DT, EN2, EN2-DT, ENAH, ENDOV, ENKD1, ENO1, ENO1-AS1, ENO3, ENO4, ENOX2, ENSA, ENSG00000064489, ENSG00000100101, ENSG00000115239, ENSG00000130703, ENSG00000133961,
ENSG00000140650, ENSG00000144785, ENSG00000152926, ENSG00000163156, ENSG00000163602, ENSG00000164053, ENSG00000166272, ENSG00000167774, ENSG00000167807, ENSG00000168852, ENSG00000171570, ENSG00000176700, ENSG00000178882, ENSG00000182621, ENSG00000186301, ENSG00000188002, ENSG00000188280, ENSG00000196096, ENSG00000196605, ENSG00000197912, ENSG00000200084, ENSG00000203546, ENSG00000203761, ENSG00000204055, ENSG00000204060,
ENSG00000205464, ENSG00000206828, ENSG00000213904, ENSG00000214189, ENSG00000214439, ENSG00000215067, ENSG00000215154, ENSG00000215237, ENSG00000215447, ENSG00000216775, ENSG00000220804, ENSG00000223478, ENSG00000223734, ENSG00000223745, ENSG00000223797, ENSG00000224043, ENSG00000224157, ENSG00000224311, ENSG00000224505, ENSG00000224647, ENSG00000224786, ENSG00000225234, ENSG00000225302, ENSG00000225446, ENSG00000225727,
ENSG00000225880, ENSG00000225975, ENSG00000226200, ENSG00000227110, ENSG00000227398, ENSG00000227671, ENSG00000227775, ENSG00000228015, ENSG00000228144, ENSG00000228327, ENSG00000228350, ENSG00000228393, ENSG00000228404, ENSG00000228624, ENSG00000228709, ENSG00000229539, ENSG00000229582, ENSG00000229947, ENSG00000230091, ENSG00000230185, ENSG00000231188, ENSG00000231304, ENSG00000231584, ENSG00000231881, ENSG00000233203,
ENSG00000233396, ENSG00000233639, ENSG00000234685, ENSG00000235280, ENSG00000235790, ENSG00000236269, ENSG00000236519, ENSG00000236790, ENSG00000236940, ENSG00000237021, ENSG00000237054, ENSG00000237298, ENSG00000237436, ENSG00000237753, ENSG00000237854, ENSG00000239523, ENSG00000239569, ENSG00000240338, ENSG00000242073, ENSG00000243479, ENSG00000244211, ENSG00000245552, ENSG00000245958, ENSG00000246982, ENSG00000247324,
ENSG00000248092, ENSG00000248101, ENSG00000248925, ENSG00000249240, ENSG00000249572, ENSG00000249898, ENSG00000250343, ENSG00000250432, ENSG00000250519, ENSG00000251461, ENSG00000251535, ENSG00000253320, ENSG00000253582, ENSG00000253603, ENSG00000253618, ENSG00000253917, ENSG00000254064, ENSG00000254635, ENSG00000254732, ENSG00000254887, ENSG00000255073, ENSG00000255139, ENSG00000255198, ENSG00000255234, ENSG00000255432,
ENSG00000255508, ENSG00000255513, ENSG00000255517, ENSG00000255568, ENSG00000255872, ENSG00000255966, ENSG00000255992, ENSG00000256073, ENSG00000256100, ENSG00000256377, ENSG00000256407, ENSG00000256566, ENSG00000256632, ENSG00000256646, ENSG00000256825, ENSG00000256966, ENSG00000257252, ENSG00000257303, ENSG00000257488, ENSG00000257622, ENSG00000258017, ENSG00000258186, ENSG00000258325, ENSG00000258529, ENSG00000258633,
ENSG00000258677, ENSG00000258704, ENSG00000258748, ENSG00000258790, ENSG00000258957, ENSG00000258982, ENSG00000259053, ENSG00000259060, ENSG00000259066, ENSG00000259164, ENSG00000259316, ENSG00000259641, ENSG00000260000, ENSG00000260007, ENSG00000260219, ENSG00000260352, ENSG00000260475, ENSG00000260519, ENSG00000260729, ENSG00000260742, ENSG00000260774, ENSG00000260927, ENSG00000261202, ENSG00000261215, ENSG00000261487,
ENSG00000261884, ENSG00000261886, ENSG00000262099, ENSG00000262434, ENSG00000262481, ENSG00000262587, ENSG00000262633, ENSG00000262879, ENSG00000263212, ENSG00000263809, ENSG00000263884, ENSG00000263934, ENSG00000264538, ENSG00000264772, ENSG00000264920, ENSG00000265008, ENSG00000265257, ENSG00000265342, ENSG00000266904, ENSG00000266929, ENSG00000266950, ENSG00000266969, ENSG00000267059, ENSG00000267173, ENSG00000267261,
ENSG00000267282, ENSG00000267312, ENSG00000267314, ENSG00000267395, ENSG00000267416, ENSG00000267477, ENSG00000267740, ENSG00000267750, ENSG00000267852, ENSG00000268400, ENSG00000268750, ENSG00000268790, ENSG00000268858, ENSG00000269038, ENSG00000269110, ENSG00000269476, ENSG00000269921, ENSG00000270024, ENSG00000270604, ENSG00000271099, ENSG00000271335, ENSG00000271380, ENSG00000271616, ENSG00000272081, ENSG00000272146,
ENSG00000272192, ENSG00000272273, ENSG00000272617, ENSG00000272645, ENSG00000272647, ENSG00000272662, ENSG00000272663, ENSG00000272741, ENSG00000272888, ENSG00000272916, ENSG00000273004, ENSG00000273025, ENSG00000273106, ENSG00000273189, ENSG00000273269, ENSG00000274259, ENSG00000274605, ENSG00000274760, ENSG00000274874, ENSG00000274922, ENSG00000275294, ENSG00000277072, ENSG00000277142, ENSG00000277269, ENSG00000277460,
ENSG00000277830, ENSG00000277971, ENSG00000278050, ENSG00000278144, ENSG00000278802, ENSG00000278922, ENSG00000279199, ENSG00000279283, ENSG00000279306, ENSG00000279407, ENSG00000279584, ENSG00000279753, ENSG00000280161, ENSG00000280233, ENSG00000280287, ENSG00000280426, ENSG00000280530, ENSG00000280571, ENSG00000282827, ENSG00000283549, ENSG00000283635, ENTPD7, ENTR1, ENY2, EOLA2,
EOLA2-DT, EP300, EP300-AS1, EP400P1, EPB41L3, EPB41L4A, EPC1, EPC1-AS1, EPC2, EPHB4, EPHX3, EPM2AIP1, EPS8, ERBB4, ERC2, ERCC1, ERCC2, ERF, ERGIC1, ERH, ERI1, ERI3, ERLEC1, ERMAP, ERO1B,
ERP44, ERV3-1, ERVK3-1, ESPN, ESR2, ESS2, ESYT1, ETFBKMT, ETFDH, ETV1, ETV4, ETV5, EVI5L, EXD2, EXO1, EXOC4, EXOC5, EXOSC3, EXOSC5, EXOSC6, EXOSC8, EXT1, EYA1, F11R, FAABTP,
FAAP20, FAAP24, FABP5P3, FAF2, FAM110A, FAM110C, FAM111B, FAM117A, FAM117B, FAM131A, FAM133B, FAM156A, FAM162A, FAM168A, FAM168B, FAM174C, FAM193A, FAM204A, FAM222A, FAM222B, FAM47E, FAM47E-STBD1, FAM76A, FAM81A, FAM86B1,
FAM86B2, FAM86EP, FAM86KP, FAM8A1, FAM90A1, FANCG, FBH1, FBN3, FBRS, FBXL19, FBXL19-AS1, FBXL20, FBXL6, FBXL9P, FBXO11, FBXO15, FBXO24, FBXO31, FBXO33, FBXO34, FBXO34-AS1, FBXO36, FBXO45, FBXO48, FBXO5,
FBXW7, FCF1, FCHO1, FCHO2, FDFT1, FDPS, FDX2, FDXACB1, FDXR, FEM1A, FER, FERRY3, FGD5-AS1, FGD6, FGFRL1, FHIP1A, FHIP1A-DT, FHIT, FICD, FIS1, FIZ1, FKBP14, FKBP4, FKBP8, FLAD1,
FLII, FLNC-AS1, FLOT1, FLT3LG, FLVCR1, FLVCR1-DT, FLYWCH2, FMN1, FMNL2, FN3K, FNBP1, FNBP1L, FOS, FOXK2, FOXL1, FOXM1, FOXN2, FOXN3, FOXN4, FOXP1, FOXRED1, FPGS, FREM2, FRMD5, FRS2,
FRYL, FSD1L, FST, FSTL3, FTL, FTO, FTSJ3, FTX, FUNDC1, FUOM, FUS, FUT8, FYN, FYTTD1, FZD1, FZD4, FZD4-DT, G2E3, G3BP1, G3BP2, G6PD, GABARAP, GABARAPL1, GABPB2, GABRD,
GADD45B, GALM, GALNT11, GALNT6, GALNT7, GALNT7-DT, GAN, GAPDH, GARNL3, GART, GAS2L1, GAS5, GATAD2A, GATAD2B, GATC, GBA1LP, GBF1, GCA, GCDH, GCSH, GDF11, GDF9, GDI1, GDPD5, GEN1,
GET4, GFI1B, GFM2, GFPT2, GGA1, GGA2, GGN, GGNBP2, GGPS1, GHDC, GID4, GINS1, GINS2, GIPC1, GIT1, GLA, GLI1, GLO1, GLRA3, GLRX5, GLS2, GLT8D1, GLTC1, GLUD1, GLUD1P3,
GLUL, GLYCTK, GLYR1, GMEB2, GMFG, GMNN, GMPPB, GNA11, GNA12, GNAI2, GNAS-AS1, GNB1, GNG3, GNG4, GNL1, GNMT, GOLGA1, GOLGA3, GOLGB1, GOLIM4, GOLPH3L, GOLT1B, GOSR1, GOSR2, GOT1,
GOT1-DT, GPAM, GPATCH8, GPBP1, GPC4, GPC6, GPCPD1, GPHRA, GPHRB, GPKOW, GPM6A, GPR108, GPR137, GPR137C, GPR157, GPR173, GPR180, GPRASP2, GPRC5A, GPSM2, GPX3, GRAMD2A, GRB2, GRID2IP, GRIPAP1,
GRK3, GRK3-AS1, GRK4, GRK5, GRSF1, GRTP1, GSEC, GSK3A, GSK3B, GSK3B-DT, GSPT1, GSTO2, GTF2E1, GTF2H3, GTF2H4, GTF2IP12, GTF2IP4, GTF2IRD2B, GTF3C2, GTF3C2-AS2, GTPBP1, GTPBP2, GTPBP6, GUCY1A2, GXYLT2,
GYS1, H1-4, H2AC11, H2AC12, H2AC13, H2AC25, H2AJ, H2AX, H2AZ2, H2AZ2-DT, H2BC11, H2BC12, H2BC13, H2BC18, H2BC21, H2BC26, H3-3B, H4C11, H4C12, H4C2, H4C4, H4C5, H4C6, H6PD, HACD2,
HACE1, HADHA, HADHB, HAPSTR1, HBP1, HCG18, HCN2, HCP5, HDAC1, HDAC11, HDAC11-AS1, HDAC2, HDAC4, HDAC4-AS1, HDAC5, HDGF, HDGFL2, HDHD3, HDHD5, HDHD5-AS1, HDLBP, HEATR6, HECTD1, HECTD2, HECW1,
HEMK1, HERC4, HERPUD1, HES1, HESX1, HEXA, HEXD, HEXIM2, HGS, HIBADH, HIF1A, HIF3A, HIGD1A, HIKESHI, HINT2, HIP1, HIP1R, HIPK1, HIPK1-AS1, HIPK2, HIVEP1, HK2, HK2-DT, HLTF, HMBOX1,
HMBS, HMG20A, HMG20B, HMGB1, HMGB2, HMGCR, HMGCS1, HMGN1, HMGN2, HMGN5, HNRNPA0, HNRNPA1, HNRNPAB, HNRNPC, HNRNPL, HNRNPLL, HNRNPR, HNRNPUL1, HOMEZ, HOOK1, HOXA4, HOXC13, HPS4, HRAS, HS1BP3,
HSD11B1L, HSD17B12, HSDL1, HSP90AA1, HSP90AB1, HSP90B1, HSPA12A, HSPA13, HSPA1B, HSPA2, HSPA2-AS1, HSPA5, HSPA5-DT, HSPA8, HSPD1, HSPE1, HSPE1-MOB4, HSPH1, HTD2, HTRA2, HTT, HTT-AS, HUS1, HYAL2, HYCC1,
HYCC2, IBA57, IBA57-DT, IBTK, ICAM4, ID2, ID2-AS1, ID4, IDI1, IER5, IER5L, IFFO1, IFRD1, IFRD2, IFT140, IFT20, IFT25, IFT27, IFT52, IFT70B, IFTAP, IGDCC4, IGF2BP1, IGF2BP2, IGF2R,
IGLON5, IGSF9B, IK, IKBKG, IKZF4, IL11RA, IL23A, IL4I1, ILF2, ILF3, ILF3-DT, IMMP1L, IMMT, IMP3, IMP4, IMPA2, IMPACT, INAVA, INCENP, ING1, ING3, ING4, ING5, INO80C, INPP5B,
INPP5F, INTS9, INVS, IP6K1, IP6K2, IPMK, IPO11, IPO13, IPO7, IPO9-AS1, IRF2BP1, IRF7, IRS2, ISCA1, ISLR2, ISOC2, IST1, ISY1, ISY1-RAB43, ITFG2, ITFG2-AS1, ITGA2B, ITGA5, ITGA9-AS1, ITGB3BP,
ITPR1, ITPR1-DT, ITPR2, ITPRID2, ITPRIP, ITSN1, IVD, IZUMO1, JMJD6, JPH3, JPT1, JPT2, JUNB, JUND, JUP, KANSL1, KANSL1-AS1, KANSL2, KAT2B, KAT5, KAT6B, KAT7, KAT8, KATNAL2, KATNB1,
KBTBD11, KBTBD11-AS1, KBTBD11-OT1, KBTBD2, KBTBD7, KBTBD8, KCMF1, KCNAB2, KCNH2, KCNH7, KCNIP2, KCNIP2-AS1, KCNJ10, KCNJ2, KCNQ2, KCTD10, KCTD11, KCTD2, KCTD21, KCTD7, KDM3A, KDM4A, KDM4B, KDM5A, KEAP1
